# vibratory urticaria

Organism: Drosophila melanogaster
Source: Alliance of Genome Resources disease annotations
Evidence codes: IEA electronic annotation

A physical urticaria that is characterized by itching, reddish skin and swelling within minutes of local exposure to dermal vibration and that has material basis in heterozygous mutation in the ADGRE2 gene on chromosome 19p13.

Associated genes (1):
- Cirl (Calcium-independent receptor for alpha-latrotoxin): implicated via orthology, IEA based on ADGRE2 (Hsa)

Identifier: DOID:1554
Synonyms: ADGRE2-RELATED CONDITION; AUTOSOMAL DOMINANT VIBRATORY URTICARIA; VBU; VIBRATORY ANGIOEDEMA
Parent terms: is a physical urticaria; is a angioedema
